olfactory bulb mitral cell layer development
Mus musculus, Gene Ontology annotations

The progression of the olfactory bulb mitral cell layer over time from its initial formation until its mature state. The mitral cell layer is composed of pyramidal neurons whose cell bodies are located between the granule cell layer and the plexiform layer.

Identifier: GO:0061034
Parent terms: is a animal gross anatomical part developmental process; part of olfactory bulb development
Aspect: biological process
Evidence codes: IEP expression pattern; ISO sequence orthology

Genes annotated directly (3):
- Pax6 (paired box 6): involved in, ISO
- Ogdh (oxoglutarate (alpha-ketoglutarate) dehydrogenase (lipoamide)): involved in, IEP PMID:16901643
- Sall1 (spalt like transcription factor 1): involved in, ISO
